# kyphomelic dysplasia

Organism: Xenopus laevis
Source: Alliance of Genome Resources disease annotations
Evidence codes: IEA electronic annotation

A bone remodeling disease characterized by bowing of the limbs, primarily affecting the femurs that has material basis in homozygous mutation in the CCN2 gene on chromosome 6q23.

Associated genes (2):
- ccn2.L (cellular communication network factor 2 L homeolog): implicated via orthology, IEA based on CCN2 (Hsa)
- ccn2.S (cellular communication network factor 2 S homeolog): implicated via orthology, IEA based on CCN2 (Hsa)

Identifier: DOID:0061155
Synonyms: congenital bowing with short bones; KMD; pseudocampomelia
Parent terms: is a autosomal recessive disease; is a bone remodeling disease; is a bone development disease; is a Multiple Abnormalities
